Organism: Homo sapiens
Source: ChEA3 tissue library, all tissues
Content: genes co-expressed with the factor in samples of this tissue

Co-expressed genes (300):
XKR7, NHLH1, DLL3, DRD2, MDGA1, HES6, IGFBPL1, PCBP4, OLIG3, FIGNL2, RCOR2, NTRK1, PRPH, NEUROD4, CHST8, GRM2, CAMKV, BTBD17, DISP3, TLX3, CH17-164J11.1, DBN1, PLCH2, GRM4, CILP2,
TMEM132E, ATP2B3, PLD3, SHD, SSBP3, ROBO1, DPYSL4, TP53I11, ELAVL3, DRGX, FSCN1, INSM1, PPP1R14A, KIF19, SLC44A3, AFAP1, PKDCC, AC116050.1, ARID3B, SHOX2, PHF21B, PTPRS, ZDHHC22, IGDCC3, TUBB3,
CACNA1H, FAM110A, ADAM11, CELSR3, ELFN1, VAV2, NPR2, IGSF9B, SSTR2, TRIM62, MYT1, ASIC1, PPP1R17, CHRNA4, DOCK6, TCP10L, GPR153, NKAIN1, EYA2, SRRM4, HDAC5, BCL7A, CHD4, CDH24, CKB,
C14orf132, TLCD3B, MDK, MYCL, FNDC5, CRMP1, ATP1A3, CRYBG3, LZTS1, NGFR, TAGLN3, FAM171A1, CIB2, SNN, TBC1D16, CDKN1C, KCNQ2, ZNF423, ONECUT2, CABP7, DMRTA1, MYO18A, CHD7, MICAL1, GPC2,
SLC8A2, PLAAT1, SPSB4, CACNG5, KALRN, L1CAM, CNIH2, SPTBN4, MAP1A, NECAB3, CCNJL, ACLY, NEFM, NUMBL, PCDHB5, TMEM169, ACAP3, ANK2, RHBDL3, NACAD, ELAVL4, KLHL25, LINGO1, CHRNA3, SLC18A3,
EBF1, KDM4B, LRFN1, SUSD2, NKAIN4, RAB26, RALGDS, KLC1, CRACD, CELF3, REM2, UNCX, TRAK1, GPR142, GCK, CFAP298, ZFTA, CELSR2, EBF3, EFS, P2RX3, ZNF516, BRSK2, GPRIN3, SLC36A1,
CBFA2T3, GADD45G, GAA, FADS2, CCER2, STMN3, NHLH2, BICD1, SEMA6B, GABRB3, HRH3, CHST1, PIP5K1C, CHRNA1, MMP23B, SCRT1, LSS, TTYH2, APBA2, E2F1, CHAT, NYNRIN, ROBO3, WNK2, SMARCA4,
GPRIN1, KLHDC8A, DRAXIN, RIMS4, INA, HOXB1, MAP6, NEUROG3, CDH22, CPNE9, LIN28B, RND2, SORCS2, MARCKSL1, NEO1, TMEM132A, KIRREL2, PTH2, DYNC1H1, ARVCF, TMEFF1, ELAVL2, PTDSS2, EOMES, PALM,
RPRML, MIB1, PLPPR3, SPATC1L, CLDN5, RTN4RL1, CBFA2T2, GSE1, FAM78B, TTLL6, ADAMTS7, NAPA, SHC2, CACNA1B, PLXNA3, FEZF2, PDLIM4, MGAT5B, GFRA1, DCTN2, TMEM121B, MTCL3, ATCAY, DCTN1, GNG8,
RAB11FIP4, MTCL2, SDK1, MEX3A, TSPAN9, EPB41L3, MAP1B, PREP, PTPRU, AP2A2, CECR2, PPP2R5B, ADCY1, NAT14, PALD1, IGF2BP1, BASP1, EFNA2, RTN2, ARID3A, IGFBP2, HS6ST1, DNAJB5, STBD1, BCAR1,
THBS3, TMEM198, NICOL1, FIMP1, DDAH2, TSPAN11, SHF, APC2, HOMER3, NAV1, RTN4RL2, EBF2, SEPTIN11, TENM3, RTL8C, KSR1, KIF5C, NOVA2, ZNF219, TMEM120B, NISCH, TACC2, AC079150.2, TECPR1, NCS1,
ZNF618, LEMD1, AGPAT4, ADD2, GDI1, RP11-409C19.2, CHRNB4, LOXL1, CARMIL3, CCNO, TLE1, LHX2, MAP4K4, NES, AC005086.2, BAIAP2, CADM2, LHX5, CDC42EP4, CPLX1, INKA2, INSM2, SREBF2, B4GALNT4, PTP4A3

Transcription factor: NEUROG1 (neurogenin 1)
